Organism: Homo sapiens
Source: ChEA3 tissue library, skin
Content: genes co-expressed with the factor in samples of this tissue

Co-expressed genes (300):
SPATA6L, TMC2, CCDC169, RP11-749H20.3, KCNV1, TRAPPC3L, MACROD2, ZNF37A, CYP46A1, ZDHHC15, EFHC1, RPS4XP5, GPR137C, CFAP69, CCDC122, ZNF280D, AP002962.1, ZNF480, TPH2, NXNL2, UNC13C, LDHAL6CP, MYLK3, EYS, SLFN12L,
EFCAB6, TPRXL, IQCF3, ARHGAP15, EFCAB3, ADH4, ZNF829, FCRL5, TOGARAM2, C2orf92, FBXO15, PUS7L, TECRL, KIR3DX1, HTN1, ASB4, INTU, HTRA4, ADAM32, MCF2L2, CCDC144A, ZSCAN30, DDHD1, FGF13, ACSM2B,
TFPI, ZNF37BP, ACSM2A, ZNF471, TBC1D32, DELEC1, XRCC2, LINC02898, MGAT4C, ARHGAP28, SHPRH, CHRNA7, WFDC11, GABRR3, FAM221A, NME7, POTEC, RGR, ZNF382, RP11-455G16.1, CSMD3, THUMPD1, ANKRD36BP2, GALR1, CTD-2554C21.2,
GLIPR1L2, RGSL1, TCAF2, AC008565.1, PDE6A, PTCHD1, LHFPL5, REXO1L1P, PCDHA4, KCNE4, LCLAT1, RP5-1000K24.2, RP11-526A4.1, CTCFL, FAM228B, GRAMD4P3, SAG, C4BPB, RP11-307A17.2, EPPIN, KLRD1, HTN3, SSTR2, CA5A, STARD8,
RIMS2, MTND5P16, BCO2, RP1-274L7.4, SERPINA10, ACBD7, CFAP92, ATP10B, DGKB, ZNHIT3, SPP2, TPTEP1, MIPOL1, ODF2L, FRK, PKD1L2, TPTE2P2, RP11-484L7.2, OLA1P3, TMEM212, RPS6KA5, SLC38A6, ASTN2, CYP2C9, CCDC30,
COL28A1, OR4A14P, SULT1B1, TMEM182, TTC6, SPINK9, CHST6, TBC1D8B, SCD5, NPFFR1, KIF6, SLC60A2, MBD5, CLN5, AC073065.3, RP11-153M7.3, ZBTB8B, ATP9B, PPP5D1P, XAF1, ASB3, ATP5F1AP10, MAB21L3, PACRGL, KPNA5,
ZNF154, BEND2, RP11-44F14.1, RPAP2, RP11-169L17.3, ZFP14, FRRS1L, ZNF660, SPTLC3, ZNF844, EFCAB12, RHEX, SLC14A2, TEX9, NOPCHAP1, GBP4, NEDD4, BET1, CHMP1B2P, ETFBKMT, TMEM78, FSIP2, USP8, SLC7A13, RSPRY1,
NPAP1, FYB2, SCAI, CA5B, GEMIN6, OR11A1, ZNF765, WDR17, ZNF713, SYCP1, HAMP, ZNF665, ADAMTSL3, PLEKHD1, SZT2, CNOT2, CIBAR1P2, ZNF506, EPB41L4A, TCF23, GCSAML, IYD, TAF8, GRM6, NUGGC,
POU5F2, AP4S1, PGM5P2, DNTTIP2, DYNAP, LGSN, TCTN1, VPS13B, MRPS17P1, IRAK1BP1, TEX35, FER, KMO, ABO, ZNF383, C5AR2, CNKSR3, FCAR, ZNF774, ZNF556, CDH7, SLC35E3, FMO10P, ZNF124, BMS1P2,
SLC1A6, B3GAT1, SOD2, FAM74A4, YWHAQP5, NLRP12, MOBP, TRIM22, USP33, ABCA9, RNF125, LRTM3, TMEM106B, CDC20B, TMPRSS12, ZNF891, RP11-241F15.3, EFCAB5, ZNF793, TMEM213, L2HGDH, ABRAXAS1, GRAMD4P7, FAM47E, PRR27,
RP11-586D19.1, BAZ2B, C8orf34, C4orf36, RP11-47I22.4, CCDC198, TRMT9B, FAM9C, WDPCP, RP11-1016B18.1, CLNK, ZNF431, FAM227A, TERB1, ART4, PIWIL1, FAM186A, RORB, ORC4, MTRFR, DDX4, PTGR2, ANKLE1, ADGRG4, TDRD15,
XKR4, ZPBP, MORN3, TBCK, C2orf81, MEFV, SEC63P2, RP11-287F9.1, NIBAN3, DACT3, RP11-483E23.9, HELB, CARF, ANKRD30B, TMPRSS11BNL, F2RL3, SPIB, RP11-478B9.2, DISP1, AP006285.1, AP006285.2, KCNE1, FMO11P, CLEC4E, CYLC1

Transcription factor: PRDM5 (PR/SET domain 5)
